# SH3BP5-AS1

Organism: Homo sapiens
Source: Enrichr library lncHUB lncRNA Co-Expression
Set type: genes whose expression correlates most with the named gene across public RNA-seq samples
Resource: https://amp.pharm.mssm.edu/lnchub/

Genes (100):
- ADCY4 (adenylate cyclase 4)
- ADGRL4 (adhesion G protein-coupled receptor L4)
- ADPRH (ADP-ribosylarginine hydrolase)
- ALKAL2 (ALK and LTK ligand 2)
- ANKDD1A (ankyrin repeat and death domain containing 1A)
- ARHGEF15 (Rho guanine nucleotide exchange factor 15)
- ASH2L (ASH2 like, histone lysine methyltransferase complex subunit)
- BCL6B (BCL6B transcription repressor)
- BTNL9 (butyrophilin like 9)
- C2CD2 (C2 calcium dependent domain containing 2)
- CALHM2 (calcium homeostasis modulator family member 2)
- CAVIN2 (caveolae associated protein 2)
- CBLN3 (cerebellin 3 precursor)
- CCDC69 (coiled-coil domain containing 69)
- CCL14 (C-C motif chemokine ligand 14)
- CCM2L (CCM2 like scaffold protein)
- CD93 (CD93 molecule)
- CDH5 (cadherin 5)
- CEP120 (centrosomal protein 120)
- CIMIP2B (ciliary microtubule inner protein 2B)
- CLEC14A (C-type lectin domain containing 14A)
- CREBL2 (cAMP responsive element binding protein like 2)
- CREM (cAMP responsive element modulator)
- CYP11A1 (cytochrome P450 family 11 subfamily A member 1)
- CYP11B1 (cytochrome P450 family 11 subfamily B member 1)
- CYP17A1 (cytochrome P450 family 17 subfamily A member 1)
- CYP21A2 (cytochrome P450 family 21 subfamily A member 2)
- CYYR1 (cysteine and tyrosine rich 1)
- DDR2 (discoidin domain receptor tyrosine kinase 2)
- DIPK2B (divergent protein kinase domain 2B)
- DLC1 (DLC1 Rho GTPase activating protein)
- EBF1 (EBF transcription factor 1)
- ECSCR (endothelial cell surface expressed chemotaxis and apoptosis regulator)
- EMCN (endomucin)
- ENG (endoglin)
- EPAS1 (endothelial PAS domain protein 1)
- ESAM (endothelial cell adhesion molecule)
- FAM110D (family with sequence similarity 110 member D)
- FBXL7 (F-box and leucine rich repeat protein 7)
- FDX1 (ferredoxin 1)
- FDXR (ferredoxin reductase)
- FGD5 (FYVE, RhoGEF and PH domain containing 5)
- FLT4 (fms related receptor tyrosine kinase 4)
- GIMAP1 (GTPase, IMAP family member 1)
- GIMAP1-GIMAP5 (GIMAP1-GIMAP5 readthrough)
- GIMAP4 (GTPase, IMAP family member 4)
- GIMAP5 (GTPase, IMAP family member 5)
- GIMAP6 (GTPase, IMAP family member 6)
- GIMAP7 (GTPase, IMAP family member 7)
- GIMAP8 (GTPase, IMAP family member 8)
- GPIHBP1 (glycosylphosphatidylinositol anchored high density lipoprotein binding protein 1)
- GRAMD1B (GRAM domain containing 1B)
- HELQ (helicase, POLQ like)
- HSD3B2 (hydroxy-delta-5-steroid dehydrogenase, 3 beta- and steroid delta-isomerase 2)
- HSPA12B (heat shock protein family A (Hsp70) member 12B)
- IQSEC1 (IQ motif and Sec7 domain ArfGEF 1)
- JAZF1 (JAZF zinc finger 1)
- JCAD (junctional cadherin 5 associated)
- KCNK3 (potassium two pore domain channel subfamily K member 3)
- KLHDC8B (kelch domain containing 8B)
- LAMB2 (laminin subunit beta 2)
- LDB2 (LIM domain binding 2)
- LHFPL6 (LHFPL tetraspan subfamily member 6)
- LYVE1 (lymphatic vessel endothelial hyaluronan receptor 1)
- MC2R (melanocortin 2 receptor)
- MGARP (mitochondria localized glutamic acid rich protein)
- MMRN2 (multimerin 2)
- MYCT1 (MYC target 1)
- NOTCH4 (notch receptor 4)
- NR5A1 (nuclear receptor subfamily 5 group A member 1)
- NRP1 (neuropilin 1)
- PALM2AKAP2 (PALM2 and AKAP2 fusion)
- PCDH12 (protocadherin 12)
- PDE2A (phosphodiesterase 2A)
- PDGFD (platelet derived growth factor D)
- PECAM1 (platelet and endothelial cell adhesion molecule 1)
- PRKACA (protein kinase cAMP-activated catalytic subunit alpha)
- RBMS3 (RNA binding motif single stranded interacting protein 3)
- RECK (reversion inducing cysteine rich protein with kazal motifs)
- ROBO4 (roundabout guidance receptor 4)
- S1PR1 (sphingosine-1-phosphate receptor 1)
- SCARB1 (scavenger receptor class B member 1)
- SCARF1 (scavenger receptor class F member 1)
- SH2D3C (SH2 domain containing 3C)
- SH3BP5 (SH3 domain binding protein 5)
- SLIT3 (slit guidance ligand 3)
- SMIM10 (small integral membrane protein 10)
- SPART (spartin)
- STAR (steroidogenic acute regulatory protein)
- TEK (TEK receptor tyrosine kinase)
- TGFBR2 (transforming growth factor beta receptor 2)
- TGFBR3 (transforming growth factor beta receptor 3)
- TIE1 (tyrosine kinase with immunoglobulin like and EGF like domains 1)
- TNS2 (tensin 2)
- TNXB (tenascin XB)
- TSC22D3 (TSC22 domain family member 3)
- USHBP1 (USH1 protein network component harmonin binding protein 1)
- WBP1L (WW domain binding protein 1 like)
- ZNF641 (zinc finger protein 641)
- ZNF836 (zinc finger protein 836)
